Organism: Homo sapiens
Source: miEAA, miRTarBase mature

microRNAs (24):
hsa-miR-219a-1-3p hsa-miR-4276 hsa-miR-152-3p hsa-miR-1231 hsa-miR-148a-3p hsa-miR-4653-3p hsa-miR-3666 hsa-miR-570-3p hsa-miR-148b-3p hsa-miR-130b-3p hsa-miR-4295 hsa-miR-454-3p hsa-miR-122b-3p hsa-miR-4452 hsa-miR-9-5p hsa-miR-301a-3p hsa-miR-125b-5p hsa-miR-183-3p hsa-miR-3658 hsa-miR-516b-5p hsa-miR-130a-3p hsa-miR-122-5p hsa-miR-21-3p hsa-miR-301b-3p

microRNA set: STARD13
